# regulation of epidermal growth factor receptor signaling pathway

Organism: Homo sapiens
Source: miEAA, miRPathDB GO Biological process mature

microRNAs (9):
- hsa-miR-133b
- hsa-miR-155-5p
- hsa-miR-200a-3p
- hsa-miR-200b-3p
- hsa-miR-27a-5p
- hsa-miR-3193
- hsa-miR-34a-5p
- hsa-miR-376a-2-5p
- hsa-miR-451a
